Disease: cerebellar ataxia, neuropathy, and vestibular areflexia syndrome
Species: Drosophila melanogaster
Database: Alliance of Genome Resources disease annotations
Description: A syndrome characterized by adult onset of features ranging from isolated sensory peripheral neuropathy to slowly progressive cerebellar ataxia, neuropathy, and vestibular areflexia that has material basis in homozygous or compound heterozygous pentanucleotide repeat expansion or truncation mutations in the RFC1 gene on chromosome 4p14. Additional associated features include cough and gastroesophageal reflux.
Identifier: DOID:0070148
Synonyms: CANVAS; CEREBELLAR ATAXIA WITH NEUROPATHY AND BILATERAL VESTIBULAR AREFLEXIA SYNDROME; hereditary sensory and autonomic neuropathy type 1B; hereditary sensory and autonomic neuropathy, type IB; hereditary sensory and autonomic neuropathy, type I, with cough and gastroesophageal reflux; hereditary sensory neuropathy type 1B
Parent terms: is a hereditary sensory and autonomic neuropathy; is a autosomal recessive disease; is a cerebellar ataxia; is a syndrome; is a gastroesophageal reflux disease; is a Bilateral Vestibulopathy; is a Cough
Evidence codes: IEA electronic annotation

Associated genes (1):
- Gnf1 (Germ line transcription factor 1): implicated via orthology, IEA based on RFC1 (Hsa)
